Gene list: TG(18:2(9Z,12Z)/22:0/18:3(6Z,9Z,12Z))
Species: Homo sapiens
Database: Harmonizome dataset HMDB Metabolites of Enzymes
Link: http://www.hmdb.ca/metabolites/HMDB52472
Set type: metabolite
Association: protein-metabolite associations by manual literature curation
Measurement: association by literature curation

Genes (34):
- APOA1 (apolipoprotein A1)
- APOA4 (apolipoprotein A4)
- APOA5 (apolipoprotein A5)
- APOB (apolipoprotein B)
- APOC3 (apolipoprotein C3)
- APOE (apolipoprotein E)
- CD36 (CD36 molecule (CD36 blood group))
- CEL (carboxyl ester lipase)
- CES1 (carboxylesterase 1)
- CETP (cholesteryl ester transfer protein)
- CPT1A (carnitine palmitoyltransferase 1A)
- CPT1B (carnitine palmitoyltransferase 1B)
- CPT2 (carnitine palmitoyltransferase 2)
- DGAT1 (diacylglycerol O-acyltransferase 1)
- DGAT2 (diacylglycerol O-acyltransferase 2)
- LIPA (lipase A, lysosomal acid type)
- LIPC (lipase C, hepatic type)
- LIPE (lipase E, hormone sensitive type)
- LIPF (lipase F, gastric type)
- LIPG (lipase G, endothelial type)
- LPL (lipoprotein lipase)
- MGLL (monoglyceride lipase)
- MOGAT1 (monoacylglycerol O-acyltransferase 1)
- MOGAT2 (monoacylglycerol O-acyltransferase 2)
- MOGAT3 (monoacylglycerol O-acyltransferase 3)
- MTTP (microsomal triglyceride transfer protein)
- P4HB (prolyl 4-hydroxylase subunit beta)
- PLB1 (phospholipase B1)
- PNLIP (pancreatic lipase)
- PNLIPRP1 (pancreatic lipase related protein 1)
- PNLIPRP2 (pancreatic lipase related protein 2 (gene/pseudogene))
- PNPLA3 (patatin like domain 3, 1-acylglycerol-3-phosphate O-acyltransferase)
- PNPLA4 (patatin like domain 4, phospholipase and triacylglycerol lipase)
- SLC27A1 (solute carrier family 27 member 1)
